Organism: Homo sapiens
Source: GenCC gene-disease validity submissions

Genes (1):
- HPDL (4-hydroxyphenylpyruvate dioxygenase like): strong (autosomal recessive, PanelApp Australia) PMID:32707086; supportive (autosomal recessive, Orphanet) PMID:33188300

Disease: spastic paraplegia 83, autosomal recessive
Identifier: MONDO:0033614
